Organism: Homo sapiens
Source: DisGeNET, curated associations
Class: Finding

Associated genes (53):
- CNR1 (cannabinoid receptor 1): score 0.50; CTD; 1 papers
- TAC1 (tachykinin precursor 1): score 0.50; CTD; 2 papers
- AGT (angiotensinogen): score 0.40; CTD; 3 papers
- ALB (albumin): score 0.40; CTD; 2 papers
- ACE (angiotensin I converting enzyme): score 0.40; CTD; 1 papers
- REN (renin): score 0.40; CTD; 3 papers
- SCNN1G (sodium channel epithelial 1 subunit gamma): score 0.40; CTD; 1 papers
- AVP (arginine vasopressin): score 0.32; CTD; 5 papers
- EDN1 (endothelin 1): score 0.31; CTD; 2 papers
- ADORA1 (adenosine A1 receptor): score 0.30; CTD; 2 papers
- ADORA2A (adenosine A2a receptor): score 0.30; CTD; 3 papers
- ADRA1B (adrenoceptor alpha 1B): score 0.30; CTD; 1 papers
- ADRA2A (adrenoceptor alpha 2A): score 0.30; CTD; 2 papers
- BDKRB2 (bradykinin receptor B2): score 0.30; CTD; 2 papers
- CAT (catalase): score 0.30; CTD; 1 papers
- CRH (corticotropin releasing hormone): score 0.30; CTD; 2 papers
- CTF1 (cardiotrophin 1): score 0.30; CTD; 1 papers
- DRD1 (dopamine receptor D1): score 0.30; CTD; 2 papers
- DRD2 (dopamine receptor D2): score 0.30; CTD; 4 papers
- EDN2 (endothelin 2): score 0.30; CTD; 1 papers
- EDN3 (endothelin 3): score 0.30; CTD; 2 papers
- FGF1 (fibroblast growth factor 1): score 0.30; CTD; 1 papers
- GCG (glucagon): score 0.30; CTD; 2 papers
- GRIA1 (glutamate ionotropic receptor AMPA type subunit 1): score 0.30; CTD; 1 papers
- GRIN2B (glutamate ionotropic receptor NMDA type subunit 2B): score 0.30; CTD; 1 papers
- HRH1 (histamine receptor H1): score 0.30; CTD; 1 papers
- HTR1B (5-hydroxytryptamine receptor 1B): score 0.30; CTD; 1 papers
- HTR1D (5-hydroxytryptamine receptor 1D): score 0.30; CTD; 1 papers
- IFNG (interferon gamma): score 0.30; CTD; 1 papers
- IL1A (interleukin 1 alpha): score 0.30; CTD; 1 papers
- IL1B (interleukin 1 beta): score 0.30; CTD; 2 papers
- IL2 (interleukin 2): score 0.30; CTD; 1 papers
- IL6 (interleukin 6): score 0.30; CTD; 2 papers
- INS (insulin): score 0.30; CTD; 3 papers
- KNG1 (kininogen 1): score 0.30; CTD; 9 papers
- LTF (lactotransferrin): score 0.30; CTD; 1 papers
- MAOA (monoamine oxidase A): score 0.30; CTD; 1 papers
- MAOB (monoamine oxidase B): score 0.30; CTD; 1 papers
- NPPA (natriuretic peptide A): score 0.30; CTD; 2 papers
- NPPB (natriuretic peptide B): score 0.30; CTD; 2 papers
- OXT (oxytocin/neurophysin I prepropeptide): score 0.30; CTD; 1 papers
- PDYN (prodynorphin): score 0.30; CTD; 4 papers
- PLAT (plasminogen activator, tissue type): score 0.30; CTD; 1 papers
- PLAU (plasminogen activator, urokinase): score 0.30; CTD; 1 papers
- PNOC (prepronociceptin): score 0.30; CTD; 1 papers
- POMC (proopiomelanocortin): score 0.30; CTD; 4 papers
- PRL (prolactin): score 0.30; CTD; 2 papers
- SLC9A3 (solute carrier family 9 member A3): score 0.30; CTD; 1 papers
- SOD1 (superoxide dismutase 1): score 0.30; CTD; 1 papers
- TNF (tumor necrosis factor): score 0.30; CTD; 2 papers
- UCN (urocortin): score 0.30; CTD; 1 papers
- VIP (vasoactive intestinal peptide): score 0.30; CTD; 1 papers
- NISCH (nischarin): score 0.30; CTD; 2 papers

Disease: Hypotension
UMLS: C0020649
